Set: positive regulation of mast cell activation
Species: Homo sapiens
Database: Harmonizome dataset GO Biological Process Annotations 2025
Description: Any process that activates or increases the frequency, rate, or extent of mast cell activation. (Gene Ontology, GO_0033005)
Link: http://amigo.geneontology.org/amigo/term/GO:0033005
Set type: biological process
Association: gene-biological process associations from curated gene annotations
Measurement: association by literature curation

Genes (7):
- CD226 (CD226 molecule)
- CRLF2 (cytokine receptor like factor 2)
- HAVCR1 (hepatitis A virus cellular receptor 1)
- NECTIN2 (nectin cell adhesion molecule 2)
- NR4A3 (nuclear receptor subfamily 4 group A member 3)
- SPHK2 (sphingosine kinase 2)
- TSLP (thymic stromal lymphopoietin)
